Organism: Homo sapiens
Source: Enrichr library DisGeNET
Set type: genes associated with a disease
Resource: https://www.disgenet.org

Genes (203):
SRCAP, GNAS, NBN, HSPG2, MAPRE2, SMAD4, COL6A2, CHST3, PUF60, SLC35D1, RMRP, RAPSN, HSPA9, HES7, ATP6V1B2, FBN2, BMPER, SOX9, RIPPLY2, ERCC2, GUSB, XYLT1, PIGY, UBA1, FGFR2,
XYLT2, PALB2, LZTR1, NOTCH3, WDR35, GPC3, GLE1, TRMT10A, FLNB, FHL1, TAPT1, ALDOA, MYO18B, CRLF1, TNNT3, PRMT7, PAFAH1B1, GDF3, NEK9, GPC6, DHCR7, SOS2, TMCO1, MESP2, ECEL1,
IGBP1, COL11A2, CUL7, NALCN, SHOC2, MYH3, SMARCAL1, ESCO2, B3GALT6, SHOX, GP1BB, NOTCH2, RNU4ATAC, KIF7, RFT1, PTPN11, TGDS, ERCC5, PIGA, RPS19, RIT1, HBA1, INPPL1, TNNI2, HDAC8,
BRAF, LIFR, TBR1, DDRGK1, TBX15, ARVCF, ERCC1, GNPTG, MGAT2, DOK7, WAC, NBAS, B3GAT3, ERCC6, MPL, SMC3, RAF1, TCTN2, FTO, FGD1, KCNJ8, HIRA, TCF4, CANT1, GPC4,
BRF1, CDH11, KIFBP, TRAPPC9, CUL4B, NF1, IDS, ATRX, TRAPPC2, SLC26A2, RAD21, CD96, POGZ, COL2A1, UBE2A, TUBB, MEGF8, PSAT1, GDF6, OFD1, MAP2K2, YWHAE, PTCH1, LHX3, CDK5,
NANS, SPRED1, MECP2, GPX4, GLB1, SEMA5A, ACTB, STX16, OBSL1, IDUA, UNC80, NIPBL, RAB23, UFD1, VPS33A, MEOX1, WNT7A, ROBO3, PHGDH, TBL1XR1, MED13L, PPP1CB, FGFR1, RB1, MED12,
MUSK, COMT, MKS1, ALG9, DYM, ACTG1, SEC24C, EFNB1, BUB1B, TRIP11, NKX3-2, SMC1A, TFAP2A, CBL, PIEZO2, SOS1, RAB33B, SETD5, PIGN, ANTXR2, FLI1, COL12A1, MAP2K1, GNS, TBX1,
HRAS, KMT2A, KRAS, KIAA0586, TBX6, PGAP1, ACAN, RSPRY1, CCDC8, PAM16, COL11A1, EBP, TPM2, ABCC9, COL6A3, DLL3, CTNND2, COL6A1, OTUD6B, TECPR2, JMJD1C, TRPV4, FAM20C, HBA2, RREB1,
GATA4, LFNG, SETBP1

Gene set: Short neck
